Disease: hemochromatosis type 5
Species: Rattus norvegicus
Database: Alliance of Genome Resources disease annotations
Description: A hemochromatosis that has material basis in heterozygous mutation in the FTH1 gene on chromosome 11q12.
Identifier: DOID:0111031
Synonyms: FTH1-associated iron overload; FTH1-related iron overload; HEREDITARY HEMOCHROMATOSIS TYPE 5; HFE5; iron overload, autosomal dominant
Parent terms: is a hemochromatosis
Evidence codes: IEA electronic annotation

Associated genes (2):
- Fth1 (ferritin heavy chain 1): implicated via orthology, IEA based on FTH1 (Hsa)
- Fth1-ps5 (ferritin heavy chain 1, pseudogene 5): implicated via orthology, IEA based on FTH1 (Hsa)
